# cornea development in camera-type eye

Organism: Sus scrofa
Source: Gene Ontology annotations
Aspect: biological process
Evidence codes: IEA electronic annotation; ISS sequence or structural similarity

The progression of the cornea over time, from its formation to the mature structure. The cornea is the transparent structure that covers the anterior of the eye.

Genes annotated directly (4):
- FOXE3 (forkhead box E3): involved in, IEA
- PRICKLE1 (prickle planar cell polarity protein 1): involved in, IEA
- SOX11 (SRY-box transcription factor 11): involved in, ISS; IEA
- KRT12 (keratin 12): involved in, IEA

Identifier: GO:0061303
Parent terms: is a animal gross anatomical part developmental process; part of camera-type eye development
